Taf9b (TATA-box binding protein associated factor 9B)
Mus musculus, TFLink, small- and large-scale evidence

Targets (2836):
Gm11992, Sertad3, Bak1, Slc2a8, Mrps16, Slc39a11, Sec11a, Uhmk1, Pacsin1, Rnf31, 3300002I08Rik, Snrnp48, Gle1, Tgfa, Ebf2, Bid, Ighmbp2, Mast4, Ranbp17, Dpp3, Abhd4, Echs1, Ppp1r7, Tmem11, Plgrkt,
Rgmb, Abcc10, Coil, Snapc5, Man2c1, Tax1bp1, Nek11, Rexo2, Mfsd2a, Rara, Pigt, Serinc5, Gmnn, Bzw1, Serinc4, Tfb1m, Gtf2h4, Tmem230, Mrps26, Mrpl58, Hcfc1r1, Hikeshi, Cr2, Xbp1, Smim33,
Tmem191, Hibch, H1f1, Map2k6, Zfp940, Moap1, Cabin1, Mthfd2l, Chd2, Septin9, Mtx1, Lgr4, Slitrk5, Sec61g, Meig1, Kbtbd4, Per1, Pdia3, Atox1, Dennd2b, Dynlrb1, B4galt3, Arhgap44, Nr1d1, Tpd52l1,
Dnajc9, Rps19bp1, Zfp606, Sigmar1, Apbb1, Esrrg, Rpl13, Ciapin1, Stox2, Zc3h12c, Ndc1, 1110004F10Rik, Rpp30, Rtraf, Ift22, Racgap1, Ddr1, Gm42688, Gm28042, Srsf5, Patz1, Isl1, Gxylt2, Ostf1, Ift43,
Pycr2, AI987944, Rfx7, Zbtb33, Tpp2, Map9, Brcc3, Ccar2, Fam43a, Ranbp6, Taf3, Ccdc107, Fbxo6, Ypel3, Smg8, Rps27, Aldh3a2, Cdiptos, Gulp1, Tmem94, Qars1, Pitrm1, Kcnt2, Sec61a2, Tma16,
Mrps21, Xntrpc, Cd151, Akr1b1, Rab34, Mapk1, Fez1, Bace1, Mus81, Lyrm4, Commd2, Spag5, Nrgn, Castor1, Rsl1d1, Nopchap1, Smyd4, Asb7, Cnst, Rbfox2, Nup54, Cdh23, Etfdh, Arrdc3, Nsmce1,
Npl, Stx4a, Dnajc4, Rbm19, Gnl2, Gm19426, Ier3ip1, Fam171b, Hsd17b10, Adgra1, Tnfrsf21, Mpnd, Mpv17, Nacc1, Ece2, Cox16, Ptpn18, Cntn2, Rab3a, Smim8, Mif, Pole2, Ccz1, Zfp451, Ebf1,
Tfb2m, Dhx36, Ttc7, Pigyl, Rnf220, Pnpla2, Mrm1, Dnajc12, Il4ra, Zfp207, Tmem215, Babam1, Rps6kb2, Crnkl1, Lrrc10b, Champ1, Ptf1a, Tcaf1, Usp29, Cep152, Klhl25, Fancg, Scly, Zfp384, Bbs9,
Sfxn5, Frs3, Nfs1, Zfp324, Glg1, Tspan13, Rcan2, Hk2, Cc2d2a, Mrpl30, Vps50, Cops6, Smdt1, Wdr7, Nkx2-3, Slc22a15, Marchf4, Xrcc4, Itga2b, Tmem161a, Scarb2, Ly75, Slc71a2, Lhx1, Rdh14,
Dph2, Smim18, Zfp790, Gdap2, Ube2h, Ercc2, Cpap, Tlcd1, Oaz2, Spats2, Eda2r, Taf5, Impdh2, Brf2, Mcm3ap, Etaa1, Bicd1, Zfp93, Thap3, Vps4b, Cfap61, Stpg1, Ndufa12, Zfp637, Ccdc77,
Decr2, Prdm10, Ptpn21, Rps10, Mark3, Cep170, Nell2, Calcoco1, Dnajc18, Isca1, Socs1, Zfp169, 9430097D07Rik, Polg, Sra1, Zmat5, Slc46a3, Col4a5, Zfp60, Cers6, Rnmt, Mical2, Tox4, Fastkd1, Tufm,
Mtr, Bcl2l11, Prim2, Wsb1, Efcc1, Got1, Rhbdl2, Paqr8, Drg1, Cdk7, Stam, Dhx30, Ddx52, Glod4, Ecsit, Pakap, Arl14ep, Mrm3, Psmd11, Zfpl1, Rps6kl1, Xtbd1, Rab36, Trmt1, Msrb3,
Sipa1, Ndufb9, Lemd3, Rad51d, Nipal1, Ift56, Pacc1, Aunip, Ccdc134, Hacl1, Myo10, Plekha1, Selenom, Fem1a, Dctn3, Unc45a, Rundc3a, Angptl2, Tuba1a, Tfam, Slc16a10, Yju2, Ankzf1, Cabyr, Vps72,
Uqcrb, Pcbp4, Ccdc85a, Acyp1, Fto, Itpkc, Bdh2, Uggt1, Zfp958, Cox7a2, Rdm1, Fkbp15, Adam19, Cherp, Hps1, Ddx42, Ncbp2, Commd1, Slmap, Kdg4, Hdac5, Gabarap, Abr, Rbak, Trpm8,
Alkbh1, Metap1d, Bbs1, Ap4e1, Zfp963, B3galt5, Mre11a, Naf1, Dimt1, Csrnp2, Grik2, Ctnnbl1, P2ry1, Dffa, Shoc2, B4galt7, Megf10, Ldhb, Tspyl5, Rbm34, Mafb, Mavs, Gsto1, Uqcc4, Rbbp9,
Smim26, Prpf19, Dnah6, Fndc3b, Slco5a1, Lin7c, Exd2, Gemin4, Mterf2, Meak7, Slc29a3, Stat3, Rab1a, Insr, Cdh10, Bloc1s5, Rubcn, Abcc5, Trappc3, Lrrtm3, Cog2, Cfap74, Clu, Ptprk, Chaf1a,
Cryz, Dand5, Zcchc10, Lactb2, Stx8, Zfp598, Fmn2, Sptbn1, Ndrg4, Armc7, Pacrgl, Naa20, Rrm1, Fggy, Spag7, Mdp1, Rida, Aste1, Rnf126, Ankrd6, Nup210, Lcmt1, Nfkbia, Wrap53, Pld1,
Rnasel, Wdr90, Zfp938, Taf1c, Tor1b, A830005F24Rik, Fan1, Krr1, Rbm4b, Tut1, Osbpl11, B9d2, Ift88, Ttll13, B2m, Trnt1, Thada, Fut8, Hnrnpa1, Fam193b, Brinp2, Ccdc30, Vps45, Dmxl1, Tmem68,
Mamdc4, Ccdc174, Nol11, Tspan31, Rpl22l1, Bmp6, Pcyox1l, Saraf, Fbxo21, Styk1, Carmil1, Ndufa9, Slc38a9, Copa, Atp5mf, Fbxo38, Fgfrl1, Rasl11a, Fbxl7, Tmem214, Gm28778, Cep89, Rfc4, Gabarapl2, Slc7a6os,
Stk36, Ppp6c, Tsen2, Klhl21, Knstrn, Atrip, Pabir2, Tnrc6b, Uchl1, Bcs1l, Plk1, Ippk, Tcte2, Gldc, Qrsl1, Rps27a, Dhrs3, Nacad, Creg1, Mrps2, Exosc2, Cul7, Timm50, Socs3, Fabp7,
Cntrl, Ipo7, Wdr81, Rundc1, Emc3, Dst, Washc3, Atf7ip2, Ncln, Ankrd13b, Trgv7, Bud13, Mad2l1bp, Cep128, Atp6v1g2, Scpep1, Pip5kl1, Tmem25, Plekha4, Rpl28, Uba2, Trim44, U2surp, Nudt13, Arhgap29,
Pdss2, 4933424G06Rik, Cntn1, Slc7a14, Polr2g, Rabepk, Plekhd1, Vash2, Rnd1, Cct8, Sac3d1, Tmem115, Brsk2, Shisa2, Pot1a, Hmx1, Ykt6, Pcsk5, Rtn4ip1, Zdhhc24, Fpgs, Bacc1, Slc60a2a, Six4, Asrgl1,
Tnpo3, Smim11, Zmat4, Ccdc85b, Ido2, Lpin1, Mims1, Mrpl11, Pld2, Tmem126a, Rpl13a, Gcat, Rpl8, Ift46, Prr14, Slc25a4, Rab30, Mgat5, Vgll3, Stoml2, Vps41, Commd1b, Dcc, Rpl36a, Phospho2,
Fam3a, Zcchc9, Vipr1, Olfml2b, Cdk20, Gm26920, Ankrd40, Foxb2, Pycr1, Kif6, Psmd7, Adgrb3, Lrriq1, Mfn1, Sfrp2, Ttc21a, Riox1, Tusc2, Atp6v1h, Diaph3, Washc2, Zfp623, Ddx10, Trub1, Mrps18c,
Uba1, Topors, Pigg, Tatdn3, Raver1, Rccd1, Tbp, Dnajc1, Stoml1, Slc43a2, Hoxd1, Fam131a, Kifbp, Ubald1, Ddx19a, Pik3c3, Zzef1, Actn3, Spns1, Cacng2, Psmb8, Clcn3, Gm20449, Id2, Drg2,
Clspn, Ddx25, Ybx3, Alg3, Ndufs4, Spryd3, Tbc1d14, Klhl24, BC029722, Nfe2l1, Cystm1, Ccdc186, Lrrtm1, Tmem39b, Abcd4, Sec23b, Plin5, Fam98c, Atad5, Map6, Acer3, Alkbh8, Rps21, B230307C23Rik, Cab39l,
Diablo, Usp45, Arhgap21, Stx16, Mettl21a, Espl1, Zfp811, Fxr2, Cfap69, Kdm5a, Pgm2l1, Hadha, Tns1, Cox11, Vwc2, Stk11ip, Rab40b, Stmn4, Dnajc19, Mthfd2, Tmem223, Cd55, Zfp184, Ano8, Pfdn5,
Mnd1, Neil1, Elp4, Map3k10, Snai1, Zfp142, Ctu1, Trim26, Hes6, Boll, Mapk15, Lrrc15, Tsnax, Rtca, Cyp51, Wdr25, Arhgap23, Blmh, Trmt10c, Zkscan5, Tbc1d22b, Trnp1, Nras, Tor1aip2, Men1,
Nelfb, Zfp354a, Ppcdc, Ppp1r3b, Dnajc24, Pold3, Slx4ip, Tbc1d19, Rpf2, Lrp8, Sbf1, Pgd, Wdcp, Polr3gl, Dnai4, Rhot2, Pex16, Slirp, Vsnl1, Dnlz, Zfp174, Evi5, Ndufaf3, Snapc4, Gm10699,
Tnfrsf22, Atat1, Cdc37, Atp8b2, Mars1, Mnt, Ptrh1, Snai2, Gucd1, Zfyve28, Wdr95, Lmcd1, Zscan22, Echdc2, Btaf1, Wdr6, Ibtk, Fh1, B4gat1, Actr3b, Cited2, Nhsl1, Sdk2, Gm28557, Tubgcp5,
Eapp, Rusc1, Cluh, Tdp1, Mlx, Atp6v0a1, Flcn, Tspan3, Ccnb2, Sf3a3, Lmnb2, Nudt22, Mpp2, Glrx5, Mettl15, Cyfip1, Lbh, Apex2, Phldb2, Aimp2, Rpgrip1l, Nfx1, Surf6, Gtpbp8, Sanbr,
Anp32a, Dnph1, Klf5, Adamts6, Spc25, Ankrd42, Morn2, Epg5, Sptssa, Vldlr, Pfkp, Adarb2, Zbbx, Abraxas2, Mocs1, Paqr4, Atad2, Olig2, Dpagt1, Nr5a2, Med24, Ugdh, Ganab, Peg3, Slc25a19,
Sh3bp5, Ermp1, Zfp1008, Galk2, Rbm6, Igsf9b, Rp2, Sod2, Cox15, Mphosph8, Gatb, Haspin, Fam221b, Fcsk, Myo1h, Rgl2, Pitpnc1, Dpysl3, Eaf1, Adnp, Ttc1, Aldh18a1, Mapkbp1, Rgs4, Zfp62,
Pcdh17, Cntfr, Zfp960, Ckap2l, Bst2, Ccl27a, Tmem205, Sox4, Gm27029, Dclk1, Herc2, Zfp354c, Abca8b, Serbp1, Slc25a35, Mrps31, Tfip11, Samm50, Shq1, Ttll1, Fanca, Txndc17, Tssk6, Aldh1b1, Nxf1,
Aldh1l2, Pttg1, Nfia, Foxj1, Cacna1g, Med27, Adamtsl1, Cand1, Rcan1, Iqsec1, Bckdhb, Tmem177, Mettl26, Snapc2, Pms2, Sirt4, Tbcc, Nup37, Chek2, Cep20, Sall4, Sfswap, Cdc25c, Atosa, Serpini1,
Mrpl37, Ubash3b, Armc9, Cct6b, Zc3h12a, Nr1h3, Mns1, Arl2, Traf2, Adra1b, Rps6, Park7, Tmem33, Odad4, Rabgap1, Gadd45a, Sh3bgrl2, Taf6l, Macroh2a2, Tars2, Polg2, Napb, Nuak2, Tex26, Zfp87,
Ndufa5, B4galt4, Bmp8a, Kcnj2, Zfp446, Uros, Hoxd10, Rbbp5, Clstn3, Dhx16, Eif4e2, Rusc2, Sucla2, Daglb, Cyb561d1, Gabbr1, Xylb, Abcb6, Zfp369, Zfhx2, D5Ertd579e, Dmrta2, Mblac1, Mycl, Clpp,
Pcna, Cfap97d2, Pdk2, Hmgb1, Slc12a6, Jam3, Dcun1d4, Zfp128, Dus2, Gprasp1, Arfgap1, Vac14, Fn3krp, Nsg2, Pcdhgc4, Fbxo9, Tcp11, Ormdl1, Fyn, Supt20, Gbx2, Smpd2, Mastl, Farsa, Ube2j2,
Shroom3, Chchd2l2, Zswim1, Tango2, Diras2, Plpbp, Hmgb2, Syt2, Ric8a, Zfp354b, Snrnp25, Psmd4, Agbl4, Mlec, Rnf145, Zfp975, Oas1b, Actn2, Tmem243, Fam174a, Gm28539, Nrn1l, Inka2, Gramd2b, Scrt2,
Slc38a1, Nvl, Psma5, Mphosph10, Trmt112, Tsku, Sap30bp, Zfp94, Zscan2, Thoc1, Taldo1, Ankef1, Zfp868, Sco1, Tpcn2, Pcnx2, Pmf1, Dbil5, Pnpla3, Emc1, Zfp109, Epop, Vwa1, Meis1, Psmb6,
Dnajc16, Dph7, Ap3s2, Trmt61a, Slc25a30, Nipal3, Ldah, Coq6, Frmd5, Acbd7, Psme3, Mkks, Setd1a, Zmat2, Mrps25, Arl4d, Hs3st1, Dut, Polr2d, Tbc1d7, Pfkl, Etfb, Sdf2l1, Gmpr2, Shpk,
Tsr2, Pebp1, Lrguk, Dlgap5, Tomm22, Flvcr1, Rps8, Rasa2, Thyn1, Terf1, Rcn3, Itpr1, Strip1, Cdc16, Pigh, Pigk, Nup35, Cfap210, Dzank1, Acbd4, Rere, Slc37a3, Rpl23a, Chd9, Slc15a4,
Gabra5, Mtmr4, Efnb1, Hscb, Cldn12, Adcy5, Adamts2, Zfp365, Cybc1, Bdkrb2, Plekhf1, Cttn, Papolg, Zer1, Nsa2, Rnf185, Ptov1, Pik3ip1, Efcab11, Hat1, Slc25a53, Cpox, Zfp202, Zfp536, Gdap1,
Mrpl15, Mrpl12, Nt5dc3, Trim25, Sec24a, Clic1, Polr1d, Cst3, Ndufaf2, Kantr, Pitpna, Zfp37, Mrpl4, Ist1, Stxbp4, Ddx56, Cxxc1, Tomm7, Pou3f4, Apba3, Pcyt1a, Lamp2, Umps, Dpy19l4, Prpf8,
Bin3, Nr3c2, Tra2a, Lgmn, Tbc1d31, Sulf2, Pcca, Gpsm2, Nrbp1, Mat2b, Fhod1, Smpdl3b, Mks1, Ttll5, Scx, Mxi1, Top2b, Prpf4b, Asb15, Flnb, Mchr1, Kif1b, Ap2b1, Cacng5, Mapk8ip3,
Camk1d, 4833439L19Rik, Tap1, Fkbp7, Nedd9, Pik3r4, Cstf2t, Eif6, Arx, Rab3il1, Timm17a, Fntb, Taf10, Slc26a6, Nthl1, Eya1, Cyp4f16, Cldnd1, Nrg1, Ppp1r12b, Ndufaf5, Mettl6, Tll2, Dgkq, Plekhh3,
Gemin6, Tor1a, Sgsm1, Apbb3, Cdc123, Zbtb8b, Ppp1r3c, Ccin, Rab24, Vcp, Mab21l3, Dnajc17, Amigo3, Klhdc4, Wdr73, Exosc4, Fam227b, Dusp18, Polr3k, Trip4, 2010315B03Rik, Zfp949, Spg11, Tcea1, Clxn,
Kif1a, Rab13, Tacc2, Letm1, Zfp286, Cdk1, Rabl2, Atp5if1, H13, Tasp1, Fbxl6, Frat1, Dctn6, Coq4, Clk2, Adat1, Psma6, Wdr48, Thoc6, Mettl16, Tcf3, Schip1, Elp3, Eif3l, Acp2,
Ints14, Bclaf3, Mrap2, Golph3l, Ubxn1, Bet1l, Afap1, Ubl7, Ppib, Irak2, Ccdc66, Rnf43, Adamts1, Ercc3, Zbtb6, Ino80b, Matn2, Kyat3, Taco1, Micos10, Gnptg, Usp18, Tyw1, Arhgap6, Plekha6,
Luc7l, Asns, Zfp961, Asah1, Ppm1g, Dync2h1, Dclre1c, Dlx6, Prmt7, Ksr1, Ndufa7, Cradd, Tma7, Vrk1, Lsm10, Kif5c, Nt5e, Pym1, Zfp704, Rplp2, Dusp7, Glra1, Trip11, Kcnh1, Tsr3,
AU041133, Synpr, Gas2l3, Ppp1r3e, Cog8, Shkbp1, Rhou, Twnk, Pdp1, Polm, Ankrd17, Mest, Mterf4, Khdrbs2, Lclat1, Ctsl, Mtcp1, Naga, Rnf123, Ccdc180, Galnt17, Marchf3, Ier2, Akr1e1, Zfp58,
Nprl2, Oscp1, Arhgap18, Phpt1, Rpl30, Marcksl1, Pdxk, Ipo13, Smad1, Mycn, Spcs2, Rpl10a, Rpa1, Lmtk2, Ptpa, Wdtc1, Fuca1, Ankfy1, Slc2a6, Ptrh2, Hps3, Fam219b, Hoxd3, Fam135b, Tspoap1,
Rpl27, Rasa3, Tex22, Igsf9, Stom, Tshr, Akt1s1, Cilk1, Zfp763, Cirbp, Gse1, Zfp619, Ift74, Ccdc47, Cenpu, Ikbkb, Inpp5e, Mcee, Poc1a, Arf4, Zfp111, Dcxr, Scp2, Coq9, Gtse1,
Slx9, Setd1b, Rhbdd2, Ddx47, Ppp1r42, Prdx5, Ccdc43, Bbs7, Mtln, Tnfrsf9, Naa38, Gli2, Tspan6, Man1a, Zfp874b, Bod1l, Trim68, Ift122, Zfp41, Ell2, Rps28, Cpd, Nppc, Snapc3, Alkbh6,
Fabp5, Exoc4, Mthfd1l, Commd10, Gfpt2, Ano3, Wars1, Tspan33, Gm21974, Sesn2, Sar1b, Nifk, Lsm6, Kctd17, Psph, Wdr3, Gcc2, Pepd, Arfgap2, Esf1, Psmc3ip, Pold2, Qtrt1, Rab2b, Ndufaf7,
Cebpz, Nmrk1, Edem2, Cinp, Sfxn4, Fam110a, Vwa3b, Cox7c, Plpp5, B3gnt5, Dnah9, D3Ertd751e, Paox, Mob3b, Zfp119b, Rab7, Zfp1006, Jmjd8, Arhgef1, Sem1, Atg9a, Ddx23, Sec13, Dcaf12, Pcnp,
Tom1l1, Fbxo41, Reep2, Dpp6, Ttll7, Fancf, Sap30, Neu3, Exoc3, Dusp6, Myo1e, Lsamp, Ahctf1, Faap24, Kctd5, Mtf2, Coro7, Tbc1d8b, Slc9d1, Prc1, Morn4, Zim1, Vps33b, Lrrc7, Paip2,
Cep97, Ccdc28b, P2ry2, Polr1h, Med4, Letm2, Itprip, Dusp12, Ino80e, Aen, Atp8b5, Limk2, Ccdc12, Il1rap, Tmem179b, Sgsh, Ccdc126, Pik3r3, Nt5c, Fkbp10, Ccdc57, Bcl7c, Dach2, Chac2, Snrpa1,
Ubxn6, Lingo2, Psrc1, Armh4, Cyp1b1, Lrrc24, Fanci, C2cd2, Hmgcl, Inip, Fzd8, Tprn, Scfd1, Fhod3, Maff, Gstm7, Ldha, Plec, Ttf2, Gtf3c4, Mitd1, Mindy4, Gm26965, Arnt, Crem,
Zbtb20, Stard5, Rrs1, Bicdl1, Wbp4, Cad, Tmbim4, Chfr, Tbc1d22a, Sepsecs, Xndc1, Pcdhgc3, Fhip1b, A430033K04Rik, Stag2, Lrif1, Pdcd11, Mccc2, Zfp383, Oat, Ubr2, Pask, Ccdc13, Trp53, Arpc3,
Rhpn1, Nmnat1, Atg5, 2610021A01Rik, Pus10, Samd12, Sphk2, Gphr, Ccdc90b, Tmem216, Prob1, Nfyc, Flot1, Nars1, Mrpl42, Hgfac, Rnf187, Rars1, Srp19, Mrpl52, Stk4, Zbtb11, Selenoo, Idnk, Sgsm2,
Mfng, Wrap73, Rfc3, Rhog, Klhl10, Ndufb3, Vps51, Slc25a10, Med17, Smc1a, Cldn11, Polq, Pigz, Vps35l, Rasd1, Taf13, Pex1, Ift172, Sun2, Pheta2, Mylk, Ccdc160, Rapgef6, Cdc42ep4, Ap1g1,
Idh2, Osbpl7, Dnajb4, Large2, Traf7, Rnd3, Avpi1, Apela, Gorasp1, Zfp68, Lamtor1, Tnfrsf12a, Pomk, Dnaaf5, Morf4l2, Gas2, Cdk19, Junb, Fbxl18, Inka1, Vkorc1, Tmem165, Prkar1b, Snrpd3, Lman2l,
Pdzd11, Fgfr1, Parpbp, Yipf1, Usp43, Kcnn2, Cibar2, Fzd1, Uevld, Cdk5rap2, Gpbp1l1, Rad23a, Becn1, Cfap20dc, Csrnp3, Cstad, Psmg3, Ppa2, Mrpl43, Csrp1, Prorsd1, L3mbtl2, Rps27l, Zfp932, Rdh5,
Dmac2, Rbm14, Gtf3c3, Dpm3, Lyrm1, Chek1, Zbtb9, Syn2, Znhit2, Pgs1, Lrrc27, Itgb1, Ptger4, C2cd5, Dpf3, Syn3, Il11ra1, Polr3f, Copz1, Mcm7, Spout1, Cnot6, Rcn2, Smim30, Slc25a39,
Lrrc8a, Xrcc3, Aars2, Nhp2, Csnk1g3, Wdr54, Gls2, Eif3g, D8Ertd738e, Rnaseh1, Igfbp3, Gja4, Clstn2, Slc30a9, Fkbp1a, Engase, Cdipt, Psme2, Sclt1, Plcb4, Zfp2, Rad54l, Timm23, Rarg, Pex3,
Wfs1, Focad, Slc39a3, Ppfia3, Gdpd5, Bbs5, Ctns, Smim13, Dmac1, Nanos1, Emd, Tzmp1, Tsc2, Zfp846, Sgce, Crhr1, Hadhb, Rnf44, Cdc42se1, Sox9, Top1mt, Gdap1l1, Akap5, Dnhd1, Malsu1,
Khdc4, Rps24, Kif9, Nkx3-1, Phf12, Tbx20, Yme1l1, Rps7, Dync1i2, Triobp, Gnai3, Abhd8, Tulp3, Limch1, Utp11, Dus1l, Zfp120, Ncbp2as2, Mtfr2, Ints4, Lpin3, Tgfb3, Sema4f, Lrp12, Zfp629,
Fgf22, Snip1, Rab3c, Grm3, Glmp, Tmem101, Mertk, Tfrc, Nup43, Nid2, Ywhaz, Tor3a, Gsto2, Btbd10, Pus3, Nudt18, Pms1, Ier5l, Ndufa3, Cdr2l, Osr2, Zfhx4, Tbpl1, Srp68, Fbl,
Tm7sf2, Sapcd2, Mrpl39, Cops7b, Coro1a, Kctd12, Gramd2a, Rnf13, Hdhd3, Spag1, Rad52, Psmd12, Pdcd6, Anapc5, Olig1, Rgs16, Dcp1b, Helq, Tecpr1, Cpe, Dexi, Ccdc32, Rab5c, Dcun1d3, Ncoa2,
Zfand6, Cpeb1, Slc26a11, Maml3, Gpr158, Bccip, Zmynd8, Rrp15, Eci1, Zc4h2, Dph1, Fam161b, Ypel4, Idh3b, Kif18a, Tigd3, Celsr2, Spdye4b, Zfp956, Chrdl2, Glo1, Zik1, Dnai2, Trafd1, Dnm3,
Sgk1, Mrnip, Cnot10, Ogdh, Prdx1, Ptges3l, Dpyd, Ppih, Calr3, Ttc5, Col1a1, Mettl18, Rars2, Chuk, Poc5, Gorab, Snrpe, Miga1, Alg10, Arih2, Snrpg, Coa4, Slc39a9, Zfp655, Rfc5,
Palld, Bsdc1, Mef2b, Kif11, Zfyve1, Psmb5, Eef2k, Fadd, Tenm3, Prss36, Tapbp, Ing4, Txn2, Zkscan8, Trpt1, Mrpl20, Vmp1, Fgf15, Coq2, Arl6ip5, Mrps22, Pdcl, Hexb, Pex12, Prkab1,
Kbtbd11, Prrt3, Ndufs3, Adam22, Ormdl3, Grn, Commd5, Dixdc1, Tmem231, Aurkb, Rbm45, Hjurp, Ccp110, Adgb, Gria4, Gpatch1, Gem, Irx6, Cdip1, Mfap3, Trub2, B230217C12Rik, Chchd6, Pnpla7, Rraga,
Pde4d, Rps3, Lrp1, Uqcc3, Bloc1s1, Rerg, Upf3a, Mbnl2, Uqcr10, Slc38a2, Cntd1, Rph3a, Depdc1a, Dctn1, Pidd1, Wif1, Lrrc14, Trim41, Nutf2, Esyt2, Zfp688, Plekhb1, Ltbp4, Ppp2r5d, Oas1c,
Hirip3, Lrrc20, Manea, Scn2a, Ror1, Zfp418, Romo1, Appbp2, Etv6, Pomgnt1, Adprh, Jarid2, Fkbpl, Appl2, Srrm4, Zfp449, Slc35c1, Rufy3, E2f5, Eif1, Ralgps2, Api5, Erich1, Acbd3, Dsel,
Zfp954, Ccdc159, Rbm48, Ap3m2, Coa3, Prss16, Nav1, Yipf4, Tgfbrap1, Dtwd1, Iftap, Atad2b, Mgat4b, Parm1, Asf1a, Wdr24, Prmt6, Tmem242, Atp11c, Ncam1, Pak5, Noazfp, Ccdc157, Ints2, Zfp568,
Gins3, Atg14, Ate1, Asl, Ptprg, Usf1, Nrarp, Rpn2, Arhgef9, Rpl37, Dbnl, Zfp106, Ndufb2, Cyb5rl, Tbl3, Utp14a, Creb3l1, St18, Rxrg, Chpf2, Coq5, Ckap5, Cyp2u1, Cox6b2, Dtwd2,
Med1, E2f4, Snapin, Exoc7, H2-Q4, Caprin1, Cdca5, Tmtc2, Tsr1, Sgip1, Kdm4a, Ctsa, Mta2, Trap1, Zfp472, Rtcb, St7l, Pitpnm1, Zmiz1, Stx7, Pls3, Hypk, Wnt11, Tmem129, Nfrkb,
Tbrg1, Med13, Kansl1, Recql4, Cltc, Alg8, Mettl23, Xrcc5, Ggct, Rprm, Ppp1r15a, Mon1a, Dpp8, Neu1, Gm7008, Slc38a7, Syt7, Ost4, Orc5, Pnp, Zfp952, Isoc2a, Dlst, Fam161a, Ushbp1,
Fmn1, Fa2h, Rab29, Aplf, Kcnk13, Gas1, Rdh13, Tsen15, Gng2, Cfap97d1, Hax1, Sf3a1, Cuedc1, Tmem167b, Rsl1, Mtfr1, Plek, Adprm, Ctnnd2, Gm49342, Borcs5, Tgs1, Serinc3, Syne2, Rrp36,
Btn2a2, Stxbp5, Acin1, Tent5b, Slc35b4, Fancd2, Smarcd1, Dguok, Zfp442, Mier1, Lmtk3, Rmi2, Rasl11b, Sf3b2, Cpne1, Rnf182, Zic3, Dym, Ciao3, Lin28a, Ppp2r2b, P4ha2, Atp6ap1, Zfp622, Galr3,
Dad1, Ribc1, Pnn, Nsfl1c, Ppan, Haus1, Rufy4, Cops4, Ddx24, Xrra1, Zfp229, Trim35, Zfp282, Prkd2, Trim45, Psmb1, Ncoa4, Jmjd7, Dph5, Rangap1, Nudc, Sema5b, Pdia5, Tbc1d10a, Cfap251,
Cenpw, H3c1, Scg3, Plcd3, Ptpn9, Get4, Vps13d, Erh, Dlx1, Lcorl, Cpt1c, Ppil2, Lgals8, Pfkfb1, Irf2bp2, Mpz, Ppp1r35, Pold4, Ppp2r5e, Atp5f1d, Aggf1, Cryl1, Abhd14a, Slc12a9, Tex9,
Stc2, Erp44, Ptges2, Nsun4, Gtf3c5, Adam17, Ttc29, Ggnbp1, Txnrd1, Sdad1, Surf1, Zswim2, Tspan12, Dhrs11, Usp19, Prkar1a, Kifc3, Pak3, Slc16a6, Kit, Myorg, Pnpt1, Nme2, Ccnl2, Eral1,
Gfus, Cdk2ap1, Tigar, Tsg101, Lyset, Ncstn, Sdhc, Mmadhc, Garem1, Polr1b, Cuedc2, Ltn1, Dcaf8, Plin3, Dhx8, Nrxn3, Soat1, Abhd3, Tmem86a, Nasp, Tpm3, Slc31a1, Mapre2, Ca14, Tpst1,
Atp13a2, Rbm12, Hdhd2, Mkln1, Rttn, Slc35a1, H4c1, Trpm3, Trp53rka, Med21, Med18, Invs, Mapkapk2, Pim2, Mtif2, 2610318N02Rik, Mrpl21, Lipa, Orc3, Rbm12b2, Fat1, Pank3, Eef1akmt4, Apcdd1, Rps13,
Hpcal4, Flrt3, Stx6, Tle3, Cbx1, Rack1, Med30, Erbb2, Sdhb, L2hgdh, Inpp5k, Caly, Ndufb7, Uggt2, Rint1, Nsrp1, Psme4, Gstk1, Rgs9, Alad, Rpl22, Rtn4, Snupn, Pcdh8, Irf2bp1,
Zranb1, Rab3gap1, Rab18, Sumo1, Gpt2, Clns1a, Cops2, Icosl, Hacd2, Shc1, Ptpra, Tmem217, St6gal1, Sap30l, Fam8a1, Lca5, Zfp866, Daam1, Tatdn1, Npr1, Cops9, Zfp692, Six2, Iqgap3, Fam184a,
Mettl5, Akr1a1, Dpp9, Gpatch2l, Zfp661, Gcdh, Arl5b, Kif13a, Ppdpf, Plcxd3, Triqk, Id3, Bmf, Stard4, Chordc1, Arl10, Zfyve19, Eif3f, Lancl1, Gfm2, Riiad1, Nrxn1, Rptor, Gdpd2, Fbxo28,
Mid1, Dnase2a, Kcnk5, Cbarp, Pex14, Pif1, Ptcd2, Lnx2, Dzip1, Syt1, Slc39a6, Gmfb, Hus1, Kif18b, Dmrt2, Gm20715, Glipr1l1, Prpf6, Ehd3, P3h1, Slc1a4, Dctn2, Armcx5, Kcnn3, Bbx,
Ivd, Ppil3, Mbd4, Itpa, Mrto4, Fn3k, Vpreb1a, Atp6v0d1, Crot, Zfp235, Gm10778, Zcchc18, Anks1b, Sorbs2, Enpp5, Nek4, Map2k3, Pafah1b3, Vrk2, Rab3b, Raf1, Tecpr2, Wdr55, Dab1, Fbxl14,
Dhcr7, Skic8, Ccdc15, Fbxo25, Stim1, Rpl3, Scfd2, Tbx3, Prpf3, Negr1, Zfp101, Cth, Ppig, Htra2, Lin37, Mitf, Mei4, Sfrp1, Ackr3, Syvn1, Mpst, Vps26b, Ccdc34, Nme7, Usp35,
Cyb5d1, Tmem270, Ercc8, Osgepl1, Ascl2, Ap2s1, Scnn1g, Arid1a, Pax5, Abtb2, Aup1, Tstd3, Timm22, Mcl1, Zfp874a, Dhodh, Gm21985, Snx11, Kcna1, Mkx, Ehd4, Ramacl, Ruvbl1, Srp14, Pnma8a,
Zfp689, Samd14, Mpzl1, Ttc16, Chkb, Ndufaf1, Arvcf, Fkbp14, Lrrcc1, Gemin2, Kctd21, Ascl4, Zfp113, Prdx3, Ggcx, Mdc1, Kdelr1, Ets1, Neurl1a, Tacc3, Gmps, Irf8, Zcchc8, Dync1li2, Mkrn3,
Pop1, Spag9, Tomm5, Ppip5k2, Tcerg1, Lzic, Clhc1, Rras2, Sf3b6, B4galt6, Srfbp1, Zfp322a, Zfp90, Nsun6, Mon1b, Sdccag8, Gprasp3, Ltbp1, Vgll4, Ipo8, Lmna, Ppp1r13l, Depdc1b, Cyb5d2, Sass6,
Myc, Ppp4r3b, Srl, Ift38, Alkbh7, Rc3h2, Helz, Hebp2, Nfkbil1, Acbd5, Ctbs, Angel1, Psmb9, Cbx4, Ntrk2, Lin7b, Kansl3, Cpsf6, Gins4, Map2k5, Nop56, Endog, Cyb561d2, Cx3cl1, Ca2,
Fam167a, Plxna2, Zbtb48, Sdc4, Ap4m1, Ciao2a, Whamm, Mn1, Ap3b2, Srprb, Zfp81, Pnpla6, Wdr62, Lyzl4, Zfp35, Slc68a1, Tspyl4, Mmachc, Zbtb26, Gramd1b, Jtb, Wwp1, Uqcrc2, Slc13a5, Ebp,
Pmaip1, Slc2a4, Atp4a, Ttc24, Net1, Zmym3, Arhgef4, Gpx3, Aspm, Ipo4, Als2, Arhgef19, Dcakd, Kpna6, Polr1has, Mlycd, Pigc, Msrb1, Grb2, Pcdh10, Tet1, Pik3r2, Fry, Znhit3, Amn1,
Rrp12, Arel1, Zfp617, Lrsam1, Usp39, Rhbdd1, Recql5, 2210016L21Rik, E4f1, Ccdc51, Atp5mk, Ddx31, Os9, Snrpc, Mrpl1, Tomm40l, Gosr1, Napg, Ppie, Ppil6, Ido1, Atp1a3, Actr1b, Disp2, Tcp11l2,
Cnih4, Nrg2, Smpd1, Tcam1, Traip, Dusp19, Pdcd10, Erg28, Gm28036, Clba1, Fgd4, Ier5, Pin1, Fis1, Hepacam2, Abca7, Mrps27, Rgcc, Stard8, Gata2, Pigs, Pex13, Snx27, Rad18, Ppox,
Kiaa0895, Fbxo48, Tmem167, Rpn1, Ubr4, Sgo1, Lars1, Apc, Ep400, Mybl2, Trmt13, Tcerg1l, Hmox1, Cox10, Nol6, Tnip1, Tpp1, Selenof, Nabp1, Dalrd3, Zfp788, Hs2st1, Rabac1, Iars1, Tef,
Ccdc150, Kdm3a, Rreb1, Zc3h6, Psat1, Eif2b3, Gm26938, Ccdc163, B4galnt4, Setdb2, Pdx1, Mxd4, Nedd8, Rcc1l, Ssr3, Tmem9, Tmod3, Nav2, Gm21992, Psmc1, Tst, Blzf1, Ikbkg, Cmc4, Mtmr6,
Apmap, Fbxo22, Tpra1, Abhd14b, Naxd, Glis3, Thap1, Cdk12, Atp5f1e, Nudt5, Ank2, 4930558K02Rik, Zscan12, Mnx1, Sertm1, Creld1, Carm1, Copb2, Rufy1, Rnf25, Pop5, Tubb3, Ttc4, Gpr12, Gtf2b,
Max, Rsad1, Serinc1, Ndufs2, Wdr36, Dmac2l, Irf1, Dpm2, Phykpl, Dennd10, Rita1, Rnf216, P3h4, Tbc1d4, Kifc2, Aco1, Stx5a, Gmppa, Iqce, Kif2c, Ccna2, Abat, Bod1, Sacm1l, Cdkl2,
Necap2, Tyw3, Herpud1, Homez, Nsmce4a, Ctc1, 4933427D14Rik, Capza1, Top3b, Suclg1, Lmo1, Cyp26b1, Zfp563, Spaca6, Lmf1, Sp9, Fbxw7, Sat1, Tsc22d1, Specc1, Samd4, Prelid1, Olfm3, Fam110b, Bmpr1b,
Immp1l, Hdac11, Slc16a3, Cfl1, Cdc42, Mcu, Oaf, Slc35b2, Asph, Nucb2, Ccnc, Cgrrf1, Ints8, Ufl1, Poglut2, Rnf121, Sar1a, Bcar3, Ctdsp1, Elp2, Creb1, Ufm1, Etv4, Cntnap5b, Smtn,
Chchd5, Mlxipl, Zfp512, Slc27a4, Osbpl5, Gpc5, Endov, Zfp830, Fbln1, Ppt1, Nceh1, Snx1, Gde1, Rpf1, Zfp24, 9130213A22Rik, Dennd6b, Phb1, Pdcd2, Pla2g15, Nadsyn1, Mtnr1a, Hnrnpab, Trim2, Tmem8b,
Ubxn2b, Abraxas1, Cct4, Plppr2, Zfp708, Nrxn2, Spsb4, Usp2, Dbt, Cdkn1b, Glrx3, Rpl12, Kbtbd7, Fam204a, Frmd4b, Mtap, Pax6, Hycc2, Sec22b, Cdc37l1, Nudt16, Nip7, Fam114a2, Adgrl3, Cemip,
Mrpl41, Dnali1, Pcdha4, Atp13a1, Rfx5, Surf2, Slc25a25, Zfp566, Golim4, Pik3c2a, Sv2c, Slc9a5, Nt5c3b, Klhl18, Ghr, Kdsr, Cic, Fcf1, Timm10, Ttc17, Bivm, Fstl5, Tnpo1, Srd5a3, Egr3,
Dhrs7b, Tefm, Stx18, Dmap1, Cdk5r2, Klhdc2, Mc4r, Zfp157, Rassf7, Psmc3, Jup, Plscr3, Cend1, Slc52a2, Pus1, Eef1akmt2, Cdkn1a, Tsc22d2, Eva1c, Msx1, Zbtb7b, Hoxb5, Dll3, St8sia4, Kcnab3,
Faap20, Spata24, Epha3, Nol4, Nedd4l, Prkag1, Gosr2, Cfap52, Uspl1, Tmem170, Map3k8, Tomm6, Laptm4b, Tcn2, Smarcal1, Jmjd6, Ndufs5, Skp1, Dnm1l, Ccm2, Blvra, Clta, Impact, Hace1, Catsper2,
Plcb1, Pnma8b, Zscan20, Tyms, Spink10, Nsl1, Acad8, Actr6, Mbnl1, Sil1, Rrn3, Slc25a17, Ccdc117, Rpl18, Dcps, Slc25a22, Srgap3, Psen1, Mrpl3, Secisbp2l, Mrpl28, Mc5r, Crb1, Crispld2, Klhl20,
Supt5, Wbp2, Psmf1, Bckdk, Tra2b, Plpp7, Asb13, Nif3l1, Sipa1l3, Chn1, Rai1
